# negative regulation of endoplasmic reticulum stress-induced intrinsic apoptotic signaling pathway

Organism: Mus musculus
Source: Gene Ontology annotations
Aspect: biological process
Evidence codes: IBA biological aspect of ancestor; IDA direct assay; IEA electronic annotation; IGI genetic interaction; IMP mutant phenotype; ISO sequence orthology; ISS sequence or structural similarity

Any process that stops, prevents or reduces the frequency, rate or extent of an endoplasmic reticulum stress-induced intrinsic apoptotic signaling pathway.

Genes annotated directly (19):
- Bcl2l1 (BCL2-like 1): involved in, ISS; IEA; ISO
- Creb3 (cAMP responsive element binding protein 3): involved in, ISO
- Creb3l1 (cAMP responsive element binding protein 3-like 1): involved in, IDA (occurs in glial cell) PMID:15665855; ISO
- Grina (glutamate receptor, ionotropic, N-methyl D-aspartate-associated protein 1 (glutamate binding)): acts upstream of or within, IDA PMID:22240901; IGI with Eif2ak3 PMID:22240901; IGI with Tmbim6 PMID:22240901
- Herpud1 (homocysteine-inducible, endoplasmic reticulum stress-inducible, ubiquitin-like domain member 1): involved in, IBA; IEA; ISO
- Hspa1a (heat shock protein family A (Hsp70) member 1A): involved in, ISO
- Ikbkg (inhibitor of kappaB kinase gamma): involved in, IMP PMID:23453807
- Lrrk2 (leucine-rich repeat kinase 2): involved in, IEA; ISO
- Opa1 (OPA1, mitochondrial dynamin like GTPase): involved in, IMP PMID:23453807; IEA; ISO
- Park7 (Parkinson disease (autosomal recessive, early onset) 7): involved in, IMP PMID:14652021; IEA; ISO
- Pdx1 (pancreatic and duodenal homeobox 1): acts upstream of or within, IMP (negatively regulates intrinsic apoptotic signaling pathway in response to endoplasmic reticulum stress) PMID:20811152
- Prkn (parkin RBR E3 ubiquitin protein ligase): involved in, IMP PMID:21113145; IEA; ISO
- Ptpn1 (protein tyrosine phosphatase, non-receptor type 1): involved in, IMP (occurs in pancreas) PMID:21216966
- Selenos (selenoprotein S): involved in, IEA; ISO
- Syvn1 (synovial apoptosis inhibitor 1, synoviolin): acts upstream of or within, IMP (negatively regulates intrinsic apoptotic signaling pathway in response to endoplasmic reticulum stress) PMID:15611074 | involved in, IEA; ISO
- Tmbim6 (transmembrane BAX inhibitor motif containing 6): acts upstream of or within, IGI with Grina PMID:22240901 | involved in, IEA; ISO
- Txndc12 (thioredoxin domain containing 12 (endoplasmic reticulum)): acts upstream of or within, ISO PMID:18628206
- Wfs1 (wolframin ER transmembrane glycoprotein): involved in, IMP PMID:16571599
- Xbp1 (X-box binding protein 1): involved in, ISO

Further genes annotated to more specific terms (1):
- Hyou1 (hypoxia up-regulated 1)

Identifier: GO:1902236
Synonyms: down regulation of apoptosis in response to ER stress; down regulation of apoptosis triggered by ER stress; down regulation of endoplasmic reticulum stress-induced apoptosis; down regulation of ER stress-induced apoptosis; down regulation of intrinsic apoptotic signaling pathway in response to endoplasmic reticulum stress; down regulation of intrinsic apoptotic signaling pathway induced by endoplasmic reticulum stress
Parent terms: is a regulation of endoplasmic reticulum stress-induced intrinsic apoptotic signaling pathway; is a negative regulation of response to endoplasmic reticulum stress; is a negative regulation of intrinsic apoptotic signaling pathway
Regulates: negatively regulates intrinsic apoptotic signaling pathway in response to endoplasmic reticulum stress
Child terms with annotated genes: negative regulation of endoplasmic reticulum stress-induced neuron intrinsic apoptotic signaling pathway (2)
